Organism: Caenorhabditis elegans
Source: WormBase anatomy annotations

Genes expressed here (6):
- pes-1 (Forkhead box protein pes-1): WBPaper00001926
- ten-1 (EGF-like domain-containing protein;Teneurin-1;Tox-GHH domain-containing protein): WBPaper00025239
- hcp-3 (Histone H3-like centromeric protein hcp-3): uncertain, WBPaper00005281
- elt-6 (Transcription factor elt-6): WBPaper00040986; WBPaper00004833
- hlh-2 (Helix-loop-helix protein hlh-2): WBPaper00002826
- egl-18 (Putative transcription factor egl-18): WBPaper00004833

Genes expressed here: WBPaper00040986 (32):
C50F7.5, sup-37, egl-27, eef-1A.1, cnd-1, lin-11, nhr-67, attf-4, myrf-2, ceh-36, hmg-1.2, ceh-6, dhhc-10, dpl-1, die-1, unc-130, saeg-2, fkh-4, nhr-49, madf-10, lin-26, R144.3, ceh-41, ceh-21, C25D7.10,
pbrm-1, tbx-11, swsn-7, sma-9, T22C8.3, cdc-5L, cep-1

Structure: ABplpappa
embryonic cell
Identifier: WBbt:0006232
Parent terms: is a embryonic cell
